# hsa-miR-517c

Organism: Homo sapiens
Source: Enrichr library TargetScan microRNA 2017
Set type: predicted targets of a microRNA
Resource: http://www.targetscan.org/

Genes (365):
ABI3BP, ABL2, ACTR3B, ADAM9, ADGRG2, ADGRG6, AFAP1, AGPAT3, AKIRIN1, AKR1C4, ALCAM, ALDH5A1, ALPK3, AMMECR1, ANKRD29, ANXA13, AP1S2, AP5Z1, APBB2, APH1B, ARCN1, AREG, ARHGAP42, ARHGEF26, ATG10,
ATRN, ATRX, BACC1, BACH2, BDKRB2, BHLHE41, BOLA1, BSN, BTLA, C1orf21, C5orf63, CACNG4, CADM2, CALU, CAPN6, CBFA2T2, CBLN2, CCDC47, CCDC89, CCNK, CDC42SE2, CDC50A, CDK3, CDKN1C, CDS2,
CECR2, CEMIP, CEP112, CEP55, CFLAR, CHRAC1, CLCN4, CLIC4, COL6A6, COLEC10, CSNK2A2, CSRNP2, CTDP1, CTSZ, DACH2, DBN1, DBT, DCUN1D5, DDX54, DENND1A, DENND1B, DGKH, DIP2A, DLGAP2, DYM,
ECEL1, EFHD2, EFNA5, EIF4G3, ELFN2, EMC3, ENDOV, ENPP6, ENTREP3, EPHA5, EPM2A, ERC1, ERICH3, EZR, FAAP20, FBXO40, FBXO45, FCHSD1, FECH, FEM1C, FFAR2, FOXC1, FOXJ3, FRMD4A, GABPA,
GANC, GAS7, GFOD1, GFRA1, GGACT, GID8, GK5, GNG7, GPR55, GRAMD1A, GRK3, H2BW2, HAPLN4, HELZ, HERPUD2, HFE, HHLA1, HNRNPU, HOXA5, HPGDS, HYAL1, IGF1, IGF2, IL1A, IL22RA1,
IMPG2, INTS6, IQCE, IRAK1, IRAK3, IRF2BP2, IRF6, ISL1, ITGAX, JAKMIP3, JMJD8, JPH1, JUN, KATNAL1, KCNH5, KCNJ2, KCNN3, KCNS2, KCNT2, KCTD14, KIAA0513, KIAA0930, KIF13B, KIF21B, KLF10,
KREMEN1, KRT86, KRT9, KY, LARP1B, LBH, LDB3, LDLR, LEMD3, LGALS13, LGI2, LGI3, LIMD2, LMLN, LPCAT1, LPL, LPP, LRATD2, LRRC27, LRRTM3, LUZP1, MADD, MAML3, MAP3K14, MAPK9,
MCHR2, MCUR1, MFAP3, MPPE1, MRPL4, MS4A4A, MSL1, MTRFR, MUC20, MUC7, MYH4, MYLK4, MYT1L, NACC2, NAIF1, NANP, NCBP3, NCLN, NDUFC2-KCTD14, NEU4, NFIA, NFIB, NKD1, NLRP7, NPAS4,
NPHS2, NR1D2, NTAN1, NUDCD3, NUGGC, NUP42, OGT, OLFM3, OPA1, OXTR, PACS1, PAG1, PAIP2B, PAQR7, PCLO, PDE4D, PDPK1, PGGHG, PHF13, PHF24, PIK3AP1, PLCXD3, PLEKHG7, PLP2, PLXNA4,
POLR1B, POU4F1, PPM1A, PPP2R2C, PRMT1, PRMT5, PRTG, PRUNE1, PSKH1, PTGES, PTK2B, PTPRT, RAB11FIP4, RALGAPA1, RAPGEFL1, RASGRF2, RBM47, RFK, RNF111, RPL27A, RPRD1B, RPTOR, RRP1B, RRP7A, RSU1,
RUSF1, RYBP, SACS, SARM1, SDR16C5, SEC11A, SEC23IP, SEC63, SEMA3A, SEMA4D, SEMA5B, SEPTIN11, SERF1A, SERF1B, SF3B1, SH3BGRL2, SH3TC1, SH3TC2, SIGLEC5, SIPA1L3, SLC11A1, SLC26A1, SLC2A12, SLC46A2, SLC47A2,
SLC5A7, SLC6A9, SLITRK1, SMAD3, SMG7, SMIM14, SMOC1, SMU1, SNX18, SPATA2L, SPECC1L, SPG7, SPN, SPRING1, SPTLC2, SQOR, SRGAP3, SRPRB, SRSF1, ST3GAL1, ST8SIA2, STK39, STXBP1, SUDS3, SVEP1,
SYNGR1, SYNJ2BP, TARS3, TBC1D8, TET2, TFAP2B, TFAP2C, THAP2, THRB, TIPE1, TLCD4, TLDC2, TMCC1, TMEM139, TMEM150C, TMEM186, TMIE, TNFRSF25, TNIP1, TNIP3, TNKS, TNNI1, TNS3, TOMM5, TP53TG3,
TP53TG3B, TRAF1, TRIM13, TRIM35, TRIM67, TRMT9B, TRPA1, TTBK1, TULP4, TYW5, UBA52, UBASH3B, UBR7, UNC119B, UNK, USP1, VAMP2, VDR, VSIR, VSTM2B, WDR4, WDR45B, WDR47, WDR91, WNT4,
WNT5A, XYLT2, YIF1B, ZC3H12C, ZDHHC23, ZEB2, ZFTA, ZNF14, ZNF436, ZNF521, ZNF688, ZNF783, ZNF841, ZNF862, ZYG11B
